# RP11-540D14.6

Organism: Homo sapiens
Source: miEAA, NPInter mature

microRNAs (1):
- hsa-miR-106a-3p
